gga-miR-7459-5p
Gallus gallus, miRDB v6.0

Method: targets predicted by MirTarget, scored from 50 to 100; a score above 80 is most likely real

Predicted targets, score 80 to 90 (97):
ABCA5, ALDH6A1, AMPH, ANKRD13C, ARB2A, ARFGAP2, ARHGEF10, ASAP1, ATL2, BCL11A, BCL2L14, BDP1, BEND4, BFSP2, C9orf72, CAMK1D, CBX7, CCDC177, CH25H, CIPC, CLCN6, CMAS, COL5A2, CYP1B1, DEK,
DIO2, DPH6, ECT2, ELFN1, EPHA8, ERN1, F2RL3, FAM217B, FBXW11, FLI1, FLRT3, FMNL2, FOXO1, GARS, GPHN, GRIA2, GRM5, GUCY1B3, HIVEP2, IFNGR1, INO80D, INTS12, KIF1B, KLHL5, LDB2,
LOC420808, LOC768978, LPIN2, LRRC8A, LYN, MAN1A2, MAPK8, MARCHF7, MCEE, MKX, NAALADL2, NAB1, NOS2, OMA1, PARP8, PCDH7, PDGFD, PGM1, PICALM, PIKFYVE, PLA2G4A, PLCL2, PLCXD3, PSEN1, RAG2,
RDX, RGS7BP, RGS9, RNF186, RPL39L, SCN8A, SEC14L1, SESN3, SLC25A36, SLC26A9, SLC27A4, SLC39A12, SLC46A1, SLC46A3, SMYD4, SNX10, SPATA4, SUGT1, TRIO, UBE2J2, WDR33, XRCC5

Predicted targets, score 90 to 100 (29):
- XKR6 (XK related 6)
- CBLB (Cbl proto-oncogene B)
- JAKMIP2 (janus kinase and microtubule interacting protein 2)
- ABHD2 (abhydrolase domain containing 2)
- FGF12 (fibroblast growth factor 12)
- SLC25A15 (solute carrier family 25 member 15)
- L3MBTL3 (L3MBTL histone methyl-lysine binding protein 3)
- PXDC1 (PX domain containing 1)
- COL4A1 (collagen type IV alpha 1 chain)
- TNPO1 (transportin 1)
- MKL2 (MKL1/myocardin like 2)
- NUP37 (nucleoporin 37)
- CNOT6L (CCR4-NOT transcription complex subunit 6 like)
- ANKFY1 (ankyrin repeat and FYVE domain containing 1)
- KCNG4 (potassium voltage-gated channel modifier subfamily G member 4)
- CCNG2 (cyclin G2)
- CNTN4 (contactin 4)
- CRMP1 (collapsin response mediator protein 1)
- BTG2L (BTG anti-proliferation factor 2 like)
- FAM199X (family with sequence similarity 199X)
- LOC107054471 (protocadherin beta-15-like)
- PIK3C2A (phosphatidylinositol-4-phosphate 3-kinase catalytic subunit type 2 alpha)
- PROK2 (prokineticin 2)
- PIH1D2 (PIH1 domain containing 2)
- METTL21A (methyltransferase like 21A)
- CD226 (CD226 molecule)
- IGSF5 (immunoglobulin superfamily member 5)
- SLC25A43 (solute carrier family 25 member 43)
- COLQ (collagen like tail subunit of asymmetric acetylcholinesterase)

Transcript models since retired from RefSeq, score 80 or more (89):
- XM_015289203
- XM_015294047
- XM_015289414
- XM_015290570
- XM_015278478
- XM_015279569
- XM_015277823
- XM_015279888
- XM_015294274
- XM_421507
- XM_015290569
- XM_015282004
- XM_015275870
- XM_015281309
- XM_015276619
- XM_015290567
- XM_420237
- XM_015281663
- XM_015289537
- XM_015294275
- XM_015280738
- XM_015279794
- XM_015284135
- XM_015289202
- XM_015290563
- XM_015281103
- XM_015282008
- XM_015286630
- XM_015287541
- XM_015284132
- XM_015282005
- XM_015283569
- XM_422176
- XM_004942677
- XM_015283134
- XM_015278483
- XM_015288439
- XM_004942680
- XM_015295971
- XM_015278481
- XM_004945308
- XM_015276104
- XM_417378
- XM_015291181
- XM_004948609
- XM_003642990
- XM_004941408
- XM_015285667
- XM_015294271
- XM_015294276
- XM_015290566
- XM_015293595
- XM_015290565
- XM_015280708
- XM_015284133
- XM_015287500
- XM_015281661
- XM_015284136
- XM_004937987
- XM_015293181
- XM_015281819
- XM_015290568
- XM_015280746
- XM_004948610
- XM_015281664
- XM_004949600
- XM_015280742
- XM_015278482
- XM_015283570
- XM_015279789
- XM_015290176
- XM_015280734
- XM_004945071
- XM_015278480
- XM_015283135
- XM_015291708
- XM_015277824
- XM_015279796
- XM_015290564
- XM_015282006
- XM_015282007
- XM_015289532
- XM_015284134
- XM_015289533
- XM_015283571
- XM_004934543
- XM_015281662
- XM_015293332
- XM_015278479
